HP_DEPENDENCY_ON_PARENTERAL_NUTRITION
Homo sapiens, MSigDB 2026.2.Hs, Human Phenotype Ontology

Dependency on parenteral nutrition. Inability to ingest sufficient quantities of nutrition by mouth or by tube-feeding with the corresponding requirement for intravenous administration of nutrition. []

Exact source: HP:0033994

Members (6):
- DST (dystonin)
- FOCAD (focadhesin)
- GRWD1 (glutamate rich WD repeat containing 1)
- MYO1A (myosin IA)
- SLC9A3 (solute carrier family 9 member A3)
- STX3 (syntaxin 3)
